# TAF1 (TATA-box binding protein associated factor 1) (part 5 of 5)

Organism: Homo sapiens
Source: TFLink, small- and large-scale evidence

Targets, continued:
RPA1, ZNF804B, TREM1, SLC25A14, RP2, TENM4, ZNF8, PLEKHA5, TAFAZZIN, ADGRB1, ASPHD2, TCOF1, C2orf80, TMEM158, NARF, FXYD5, COL23A1, SH2B2, ANXA1, LARP4B, PIK3R4, ENAH, NEK1, POLR3D, PLEKHD1,
TXLNA, TTC39B, DDAH1, ZBTB7B, RTL10, SLC35E3, PACS1, CHD2, MANEA, DDX28, DOCK8, RARA, DAXX, SLAMF1, EDRF1, ALKBH8, CARMIL2, ARMCX3, SRP72, PSMB8, PPM1F, SLC30A6, CCT3, MTCH1, TBC1D2B,
GPN3, PKNOX1, LRP5, IPO5, USP38, ZNF263, MRPS5, SOAT1, NAXE, DISP1, RSPH4A, LRRC8D, EEF1A1, OR2F2, STMP1, CCNJ, CNTN1, PRAC1, ZCCHC18, TLR1, ASXL1, SAC3D1, TRAV17, AP4S1, KDM4C,
SENP8, ANKLE1, SLC4A11, FOXRED1, RARG, UHRF1, NIPAL2, SLC22A17, RIF1, TOP2B, SH3D19, TLL2, GRID2, C8G, LRRC73, ALX1, MYRF, MELTF, RIMBP2, ALK, ZNF511-PRAP1, EID1, DNAJA4, LAMC1, AOX1,
METTL18, TCF15, MYLIP, TMPRSS2, HDLBP, H1-1, COX6B1, UMAD1, MDN1, PLEKHG2, ZIC3, SZT2, UBXN10, PPP1R3G, PTHLH, MRPL55, IRX6, SOX6, CISD2, ADD2, CARD10, POLR2B, QDPR, MMS22L, C1orf74,
ANGPTL6, HPGD, ALG5, CREB3L2, UQCRC1, HEXIM1, ABCA1, SLC30A9, ARF4, FGL1, PNMT, PDCD1, C8orf82, ZMYM4, GRIA1, ELMO1, ADH4, DNAAF19, APOL6, TEX13B, PGR, MBD5, SEL1L3, GPR83, RGS9,
NCR3LG1, ARL3, TRAF3IP2, HNRNPUL1, STYK1, RPL4, METTL27, PEDS1, P2RY8, MAP3K11, MAPK3, PCTP, TBC1D9, ADGRD1, CDH23, TRPC7, ADAMTSL1, MAGEF1, TFDP2, IRF7, DAGLB, FUT1, CCDC144NL, HAAO, LCMT1,
PHLDB2, GPR155, DSC2, ORC2, FNDC1, RTN4R, CDNF, WDR26, MGLL, RPL36A, CNGA1, SLC29A2, DHH, ULK1, TTI2, RBBP5, FAM234B, NELL1, SIK3, CDC42EP4, FBXL7, CEP44, ZDHHC7, N4BP1, LAMP3,
ANKRD13B, ELOB, ZNF117, RAP1B, SNAPC4, MFN1, ABCA8, RAB23, SGSM3, SMIM8, ASH2L, P4HB, FTL, SAP30L, TRIM41, FGD5, TOMM22, SLC40A1, ZNF641, MRPL10, HTRA1, PLAA, WDTC1, GPHN, SERPINB7,
SDSL, CMPK1, PDZK1, CYB5R1, TLE1, IQCJ, RFPL2, SLC19A2, MAP6, CEP15, TRIM36, SYMPK, PSMA8, PJVK, GSTO1, TMEM134, ZNF607, CTNNBIP1, C3orf85, USF2, UBE2L5, KCNQ1, ANKUB1, TET2, ZNFX1,
REX1BD, SEC23A, CDC123, VPS35L, JAM2, LIMS2, TMEM109, RFX8, DDX3X, CRYL1, RAB11B, SNTG1, DIDO1, SSTR1, FOXI3, TM4SF4, ZNF703, ZNF233, HSPG2, PA2G4, GPR135, TMEM87B, ZNF619, NUDT18, NFATC1,
CKLF, ZBTB46, MUSK, SLC35E2A, SLC34A2, PCDHB13, CISD1, POU6F2, DRAP1, RTL8B, LAMB2, MATCAP2, FIGN, XPO7, KNTC1, TSPAN1, EIF2B4, C1orf174, TAF1D, WDR83, NADK2, ME2, APH1B, ZNF496, D2HGDH,
TVP23A, INTS14, PTH2R, ZHX1, BOD1, PNMA2, TMC4, SALL1, SCLY, SPATA6L, MBP, TIGD4, SLCO4A1, MUL1, NACC2, CEP290, ANKHD1-EIF4EBP3, GAS2L1, RNF227, AKR1A1, ZNF740, PYGB, PAXBP1, COX7B, DYRK3,
MPHOSPH9, GUCY1B1, SLC16A1, ACAN, TUBB1, ZBTB11, CASP6, WDR11, PRAP1, MTCP1, KIAA1217, PTPRE, TAFA2, PNP, LEMD2, POLR1E, TMTC4, LCA5L, DAB2, SBNO2, DEPTOR, RANBP3, INTS8, TICAM2, STX1A,
DRC10, PUSL1, SLC4A7, PSMD11, KCNJ2, FAM216A, GADD45A, ZNF613, TVP23C, SRARP, SCAMP3, ATP6V1E2, THAP2, ALX4, RPS4X, ADK, QRICH1, AGRN, SIRT6, RGS5, HIRA, PARP6, SLC34A3, FAR2, SCO2,
GAB3, NOL12, BKGD, UBXN7, RELL1, SLMAP, FASTK, ZBTB38, AAAS, MRPS11, TNRC6B, RAB6A, SPIN4, GPRC5C, B3GNT3, F10, ZNF672, TMED2, PPP1R18, GPER1, IL34, CHRM1, TROAP, DYNLT5, NMU,
FBXO44, GYG2, C11orf24, ADCY5, BTG4, KAT6B, P4HTM, AK9, KLC2, RABL6, GATA1, PLAGL1, CLCF1, RUFY2, MGME1, ZCCHC2, TLCD1, FBXO30, NIPAL4, UPF3B, DYDC1, TRIM63, ZDHHC16, SPPL3, CALU,
ODAD2, EMC7, GMFB, LYPLA1, CCDC27, RABGEF1, REXO5, BRIX1, PCSK2, SH3RF1, LRR1, DDX50, ACOT13, ADGRF3, ADAMTS9, CAPZB, TRMT10A, NKX2-5, PWP1, MAGEL2, PSMC1, DHRS12, EIF2B2, TXNRD1, ZBTB10,
SEC14L5, FGD4, PTCHD1, PHF10, TEP1, ISG15, PITHD1, ACADL, PLPP1, SHMT2, FAM168B, GPAA1, SPATA13, TMEM39B, GCAT, RFESD, TIMMDC1, RCN2, FRS2, TRABD, TNFRSF8, COMMD1, CCDC71, PXDN, PARD6A,
UMODL1, TMEM38B, TCP11L1, AREG, ETV6, ZSCAN21, ORC3, NOCT, RHOBTB1, ITM2C, RTP2, CNOT1, ARHGAP30, WIZ, TMUB2, HIPK3, PDS5A, TMEM256-PLSCR3, WDR75, CBX6, CAPN5, GALNT4, TIGD1, APBA2, GNE,
THSD1, DYDC2, EIF2B3, GVQW3, ZNF701, DUSP2, POLR1G, LAMB1, CHAF1A, DHRS13, UQCC1, SUPV3L1, PREP, YTHDF2, TRAJ7, TRIP10, PTPN20, CDK20, ENC1, ZNF93, CAVIN1, NAP1L6P, CERS1, NUDT16L1, GEMIN2,
LYPLAL1, MITD1, TTC4, RAD51C, NAA11, ZDHHC6, NPAS3, AP3B1, FBXW9, CHLSN, CCDC77, GJB3, ANKRD44, ALS2CL, ZBED8, RPL12, NME3, CCDC24, RNF135, PKLR, PKN1, CCNL1, TOR1AIP1, COMMD3, CYB5A,
TGFBR1, VPS39, ZCCHC17, ATF7-NPFF, ZFYVE19, E2F5, CDS2, NFASC, STARD5, DPM1, GRIN2A, RMI2, MOB1A, NHLRC4, DHRS4, CDC42EP5, KBTBD11, SLC16A9, GRAMD1B, CEP19, TRIM24, PLEKHA7, RAE1, SLITRK1, LRRTM3,
GABBR1, MID1, BLK, DSCR8, ZSCAN25, ZNF644, FUT4, ATG9A, PCGF5, CARF, CYB561A3, H3C15, TTYH2, BIVM, POP1, SNX9, SUGP1, RAVER2, TRAJ28, KASH5, SREBF1, CRELD1, CFAP96, RBM3, TSPAN3,
TINF2, NMNAT1, SIAH1, ARFGAP2, OSER1, ZNF107, SNX8, LRP2BP, PCBP1, PAQR4, PRKACA, MCF2L, ATR, TNFSF12, SHISA4, BHLHE40, APIP, UFSP2, PDX1, ARV1, RCBTB2, SPN, PLCB3, TMEM243, SPRED2,
TRMT2A, LOC645967, FAIM, CCDC159, TENT5C, FNDC3A, SNAPC5, EPHB2, MAP7D1, TMTC3, MT1F, ALDH7A1, SLC12A2, INSYN1, FGA, NT5M, CLEC17A, PSMD13, SPAG5, CTXND1, WDR48, PCBP3, PLA2G4B, C17orf58, CACNG6,
ENY2, RPLP2, SPINK9, SH3BP1, TUSC1, PAFAH1B2, GCH1, DCAF12, BBS9, DDX6, SLC32A1, RBP5, ACKR1, CAMK1D, YIPF7, RAD51, WWOX, SNRNP35, LCN2, CCSAP, DDA1, ERP29, ACAP2, LIN52, IRAG2,
HSPA12A, ERMP1, HDHD3, CENATAC, TMEM37, ALG6, BRINP2, OSTC, KLHDC8A, MAP3K1, TAF13, ADCY3, EFNA1, SPINK2, PRDX4, SMU1, PSMD8, SEC22C, GPR107, ONECUT1, GGCT, CRABP2, TMEM87A, COL6A5, NDUFB3,
HSPA1A, SPIN2B, UBE2F, PIK3CD, BIN3, EIF2D, LYPD3, CA5B, SPX, GATM, NSUN5, AK8, LTA4H, ARIH1, RGMA, ZNF557, USP16, FAH, CYRIA, MAPKBP1, APOL4, RNF144A, BIVM-ERCC5, HSF1, INTS15,
ASNS, TMEM263, H2BC15, ULBP1, EIF3E, PAXIP1, CDPF1, FAM50A, RNF31, FGF14, CAMSAP1, SLC16A10, LRRC58, LRRC28, SEC16A, ZSWIM5, CD44, U2AF1, KISS1R, RHOT1, RNF4, MKKS, ZNF321P, DHX9, TNFSF9,
RAD18, BCL2A1, OTUB1, ECT2, ZPBP2, MRE11, C2, KCNK10, TGFBR2, SPECC1L, MAGI3, CERS5, RIC8B, BEX2, DVL3, SGK3, KIFC2, ZNF653, UBE2E2, ACAP1, TRIM26, ADAM29, MIPOL1, NEMP1, SERPINI1,
PTPDC1, TANK, GET3, RAPGEF6, TEC, FARP2, SPIB, MRPS14, RTCB, ENDOG, SHPK, DDR2, DNMT3B, TMEM218, ENTPD8, BRAP, ANKRD22, LIPH, TMEM131L, NXPH1, NPC2, IL11RA, BCL2L11, TRAJ32, TMEM265,
NOTCH2, SELENOK, CIP2A, BAMBI, SUFU, C10orf71, CENPP, IFIH1, ZNF346, C1QBP, KCNA6, GSR, EIF1AD, SLC27A2, ZNF189, PCDHAC1, RTL8A, PTOV1, ARCN1, PWWP2B, TFF1, EDAR, FBXO45, TTLL5, RBFA,
AIG1, SPAG7, NIT1, NTHL1, TCERG1, IFRD1, GPR137C, DNAH14, MUC3A, PIKFYVE, LAMB3, FZD7, BARHL1, SELENOO, PPHLN1, OR51B5, CHST8, PABIR1, CCNF, UBC, ARHGAP17, CNOT9, TDP1, PPP3CC, SFI1,
AK4, A2M, CCDC60, TNS3, AP1S3, GIMAP1, CALB1, GALNT8, TNKS, TMX3, RRN3, TRMT6, XPO6, RNF40, ANKS4B, GALK2, DRAXIN, RERG, EHBP1, NCOA1, MLH3, ASS1, DUS3L, SPSB2, ZBTB2,
SPATA6, TAFA3, TRMT44, ARMC8, SFRP2, TTK, DNA2, HPS1, NFATC3, SERPINB8, DNM2, APOBEC3G, DSP, TMEM215, STK40, SH3GLB2, HECW2, RIC1, TFAM, ZNF775, IRX2, GATA2, TRIM46, ADAP1, MIEF2,
HNRNPD, GTF2IRD1, PLSCR1, CLTCL1, BMP6, SERGEF, SMPD4, TEX9, GOT2, FZD1, UPK3A, MVB12A, ALKAL1, PTER, AGFG1, FAM174A, NEDD8, PPARD, SELENOS, RGS20, PRDM11, PARM1, RNF122, TMEM132B, YES1,
IDO1, ZNHIT6, UBE2K, HTRA2, BCL2L2, PPT1, PDE4D, TTC23L, GLCE, FCRLA, SLC7A6, TASOR2, ACVR2A, TBCK, PCDHGC3, POM121C, HACD1, KHDRBS1, NUP133, QSOX2, CUEDC1, AFF1, COG3, WRAP73, SPATA7,
IGKJ4, GRK3, COX11, WDR87, HINT1, CNOT6L, VWA2, NCR1, OGT, NSUN6, FAM114A2, PCK1, CLOCK, SLC46A1, ANKRD18B, CCDC138, ADAMTS1, RNF5, RAP1A, RPL35A, FOSB, CPT1A, XPO5, PDIA4, FUOM,
HSP90B1, LYPD6, POLR3G, NMB, MCCC2, NFYB, VSIG10L, PTS, NUP205, GIN1, PHLPP1, NOTCH2NLA, OXLD1, ENOSF1, SARAF, MMP12, AMPD3, NUDT17, DYRK4, ABHD14B, ALOX12, PAIP1, RBM38, RHOV, GTF3C1,
FEM1C, CKAP4, DCAF4L2, POLR3A, OTUD1, THOP1, NUB1, ENTPD2, WDR24, IL21R, SENP6, ANG, SENP2, MISP3, RAI1, ZNF549, PEX7, PGD, TLX3, TMEM245, CHFR, BCAP29, GANAB, IFT22, TAGLN,
CLDN14, TNFRSF14, ZNF416, TAF1B, ZBTB7A, MYL9, ARHGAP15, TMEM126A, PURA, ZNF354C, PPP1R3F, FBXO36, TMED4, TAOK2, NDUFB8, PRELID2, INTS3, INTS7, ELP3, GTPBP3, IL20RB, MN1, TMEM17, TIGAR, AK5,
COL13A1, SH2D4B, SPOUT1, UTP20, SULT4A1, DDX17, SF3B2, H2AC14, COQ6, ADIPOR1, EOMES, PDE12, BABAM2, FBL, ODC1, GEMIN7, ARPIN, MX2, UNC5A, PHKA1, ZNF146, AFG1L, CNOT2, ULBP3, CYREN,
MARCHF4, WDR33, KDM3B, RBM7, PPP1R9A, IFNGR1, UBA5, PINK1, TRAJ11, RGMB, ST3GAL5, APOM, ZNF81, NLN, UBE3A, DMRTA1, SUGCT, FGFR1, CAMSAP3, CLK4, C20orf204, XYLT1, SLC38A7, KCNK12, TTC19,
TCP11, LIN9, NRG2, PHF5A, MECP2, CCHCR1, DAZAP2, ABHD17B, LYPD5, HARS2, SYDE1, DOCK1, AZIN2, QKI, TDG, SLC7A3, MRPL1, PATJ, PFDN6, NFKBIL1, CYP27C1, RPAP1, PRRT4, SDF2, HEPHL1,
FHIP1B, PRMT2IP, TM7SF3, RAB27A, NKD1, DRG2, DYSF, ASCC3, FEV, TENM3, COMMD6, SEZ6L, STING1, PRR14L, IL4I1, BCAP31, VPS45, DIPK2A, KEL, PUS7, RNF38, ZNF773, RFT1, OMD, CENPW,
JMJD4, CLN5, ATF5, OLFM2, RASA1, LINC03042, SLC37A3, CNOT8, PEAK3, CD109, CIPC, ACE, SLC1A2, CREBL2, PDZK1IP1, RHEBL1, SGF29, DIP2A, ZNF688, ZNF821, CACHD1, MANEAL, UCHL3, PMPCB, ZNF417,
TMEM68, ADCY7, CD163L1, POSTN, RBMX2, CETN3, CLCN2, FAM91A1, CETN2, SYK, PRAC2, TMEM128, PLK5, FBXO6, NDUFB11, IDI1, PRPF18, DGAT1, MRPS25, ADD1, STAG1, MBL2, ZNF365, NRL, GALM,
HRK, RETREG2, YPEL2, BTLA, ARPC1A, NBPF9, KLF10, SVIL, TMEM232, BNIP1, IGF2BP3, MTSS1, ZFHX2, INTS6L, ACTL6B, PSD, NRXN1, PIP5K1A, PKDREJ, CLN8, RAB20, TUBE1, ABCA6, TPRG1, PXT1,
NEO1, MTMR8, CREBRF, NECTIN3, GCNA, SLC39A11, GRPEL2, CACNA2D4, TNC, RABEP1, CMC2, AQP4, LY6K, SELENBP1, USP11, PTGER3, NSUN7, CLDND1, PHLPP2, SNURF, RPL26, SLC47A1, AICDA, L3MBTL4, ISM1,
ACYP2, ARHGAP9, MAP2K4, PFN3, ZMYND12, KDSR, TRPA1, CNIH1, TAC1, SLC9B1, HELT, TIMM22, FBXO48, CIB2, UBE2D4, PHYKPL, HCK, NMT2, DOCK7, GNB4, PTP4A2, TULP3, TMEM53, PSMG4, GATA5,
RWDD1, UBR2, MED20, MRPS33, TRIT1, PCGF1, DNAJB5, CMC1, MRPL4, SNIP1, ZNF3, ENPP3, TMEM139, GTPBP8, FBRSL1, ZNF561, ZNF655, CRIP3, KCNS3, THSD8, MAGOH, NOB1, TGM6, RANBP10, RNF111,
AIP, HNMT, NCAM1, KCNA7, TUBGCP3, MS4A7, TWF2, NUDT2, UBE3C, TUFM, CNOT11, TAB3, TELO2, DOK5, H2AX, S100A13, YAE1, ARHGEF4, ABHD2, CEP63, C1R, NT5C, TMEM171, DCPH1, FAM193A,
AIMP2, GDF1, GDPGP1, TFAP2B, ZNF280D, HSPA8, SLC51B, COL4A2, DONSON, ZFPM1, BCKDHA, ACOXL, MRPS18B, AQP10, FGF11, NAT14, HSPD1, GSDMD, IL1RN, KRAS, ART5, MED23, TMEM14C, FBLN1, SCGB3A2,
EHD2, NUMB, KIAA0232, CENPQ, CALHM6, HYDIN, NLRX1, C1GALT1C1L, HNRNPH2, GPR37, ANP32B, NPM2, TMPRSS11D, CYP24A1, MICALL1, RNPEP, ZNF200, USP30, ADGRA2, CHD1, TMEM205, KLHL3, TTC38, SLC75A1, YIF1A,
FAM131B, PYCR1, EEF1B2, COQ5, METTL21A, DDN, TRGV8, COL4A4, SGPP2, NFKBIB, PDLIM7, MRAS, LPIN1, CSNK1G1, ODAD1, ATAD2B, DRG1, LHFPL6, HMGN1, ZNF317, ARL8B, LDLR, SLC7A8, DKFZp434P228, MYNN,
EIF5A, SLITRK3, SLC17A5, DNAH8, TRIM29, CEACAM21, KRI1, C2orf68, MPRIP, VOPP1, FAM111A, GTF2IRD2B, MAF1, RIPOR2, C16orf95, OLFM1, PARD6B, ANKMY1, MCL1, USP28, DAAM1, CHP1, H2AJ, LIMCH1, CCDC15,
RPL41, AHCYL1, LONRF3, CCDC47, UBE3B, HIGD1A, DPM2, PSMG2, KCTD15, CBX2, ZMAT2, ADM2, ZNF585A, ALKBH3, MKRN3, OR5A2, ANKRD28, SHFL, KCNQ3, SMAP2, PDLIM5, TBX21, GNA11, IFT70A, ZNF333,
HGF, PYY, BANK1, GATD3, ERRFI1, FBXL14, NOP2, ZNF334, HIKESHI, AVPR1A, TMEM41B, RPL18A, CORO2A, AOAH, PTCD2, TWF1, REC8, STARD10, CLIC2, MKI67, TCF3, CRYGD, SF3A3, FGF13, ZNF44,
NR4A2, PRCP, AGTR1, ZNF606, PHF1, DKKL1, FAM174C, DDC, OGFOD3, TBX3, LNX1, GCNT1, STAT6, DUSP22, PIK3C3, H1-0, ADAMTS4, GPRIN3, SRRT, PNPLA5, ANKRD10, FAHD2A, TXNDC2, HYI, KIAA0930,
PYGM, CHST2, DCAF11, CTNS, TMIGD3, ANKRD49, HYKK, PIK3CA, TCAP, WDR7, SF3B6, IKBIP, MYH11, KRTCAP3, RSPH9, XRCC4, SLC43A3, GRIK1, VPS37A, INCA1, SAMD11, REV1, MBNL3, CUL1, IFT140,
DIABLO, MAGEA8, IL10RB, RIOK2, CFAP54, ARFRP1, UNC93B1, SPACA6, SLC49A3, HIBCH, AQP9, TRIM69, CSAG1, CIDEC, KHDC4, RRBP1, DDX52, ZNF772, SLC66A1, TRNAU1AP, YWHAE, WDR86, GPSM1, DHX37, SV2B,
RASAL1, INO80D, IFNGR2, ACP5, TYK2, POLI, PRUNE2, HCLS1, DNAJC17, SYT9, INTU, HADHB, PGAP1, CHGA, CNTNAP4, PDCD11, GMPR, TCEAL7, BUD23, CDK16, DLGAP2, WDR25, NR1I2, GALE, CPSF7,
CHAMP1, WIPF3, TP53INP2, KCTD20, RPS28, WDR59, BTAF1, PCP4, CAND1, IL6ST, TMEM33, TIMM44, JSRP1, SRSF5, FAM86C1P, LYN, TMEM132D, MAMSTR, CDC27, PNPLA7, PIN1, KHK, OSMR, OSGEPL1, THAP11,
ARHGAP4, MRPS21, ASB5, GFRA1, LCP2, HEY1, FAM13A, GRID1, CIRBP, NUDT11, PERP, B3GNT9, USP36, RUFY1, SYN3, TAFA5, CRYM, KATNAL2, NPTXR, APLP1, KDM5D, AGPAT3, SLC35E2B, PSMB1, FOXH1,
RNF150, DBR1, PTGIR, DHX40, MRPL13, THAP7, IL11, ZNRF3, CIAPIN1, MECOM, MATR3, DKK1, MYH14, UTP25, ANKRD23, GRAP2, SEC24D, PIWIL4, MAPRE1, KRT3, ATF3, SLC11A2, CORO7, BICD1, MTERF4,
RAB29, FRMD5, TRAPPC10, COXFA4, LRCH3, CD9, OSBPL9, TMEM101, WFDC3, NDUFA7, ATG4B, NDUFA13, CFAP298, PSMD7, JAG1, PLSCR2, MT-ND4, TMEM18, EXOC8, IL17C, USP34, USB1, LNPEP, TMC5, POU4F1,
PRKAR2A, SLC39A4, ZNF599, CTU2, SMARCD1, ERC1, CLIC1, UNC50, SOD3, RNF224, USP20, ALKBH5, ACAT2, ANGPTL2, FFAR4, DNAJC1, HTR3A, IFI16, GABRA3, ECPAS, NFYC, ADRA2B, FOXM1, MOB1B, NOX4,
LMNA, KANK4, HERPUD2, LPGAT1, APC, MTHFD1L, MKS1, ZNF470, LURAP1, ZNF343, LRRC46, MTOR, MIS18A, GNG2, SETD6, TAMALIN, COL2A1, SKA2, RANBP2, ANGEL2, FAM222B, DDX1, ZNRF1, G0S2, CD2AP,
KCNC3, DNAJB11, HLA-DOA, SLC25A12, MELK, DIXDC1, BLTP1, NCKAP1, DDX31, PCLO, ZMPSTE24, FMR1, PITX3, IGFLR1, CCR10, IWS1, ASF1A, CCPG1, MAST2, LIPE, CELSR3, NUDCD2, PTPRN, HDDC2, DGKA,
TSTD2, MAN1A1, MCUR1, RPL32, PC, PLCB2, TMTC2, OLIG3, ABCF1, PJA1, FBXO16, SOWAHB, ATXN10, BACE1, RGCC, GADL1, DHRS2, INMT, TMEM42, IMPACT, HYAL2, TSPAN2, NRP2, TPGS1, ABHD16A,
ATP13A3, ZNF480, STXBP5, SLC29A3, OSBPL10, RAPGEF2, RRP12, PRR5L, MRPS24, TMT1B, ZBTB48, NOS1AP, ZC3H7B, ANGPTL8, RPS6KA2, PIDD1, ZBED11, ANP32E, TMEM97, SRRM1, ZBTB49, TCEA2, ABCB6, AP2S1, WDFY4,
VANGL2, ME1, GAMT, SIPA1L3, USP46, FAM110B, UBL7, CNPY4, MOB3B, RMC1, GPBP1L1, FAM217B, NXPH2, SCHIP1, C2CD3, SURF1, NUMA1, ZNF197, GCSAM, ADCK5, EEF2KMT, C16orf46, FLT4, EFL1, FGF23,
OXR1, HYAL3, PRX, METTL26, MSH3, NISCH, TUBA4B, MGRN1, WNT4, ZFP36L2, NRGN, BCKDK, JMY, MZT1, SLC24A2, FLOT2, TIA1, SNX4, CYP3A43, NDEL1, RNF13, HLA-DMA, AKNAD1, RASGEF1C, PPFIA1,
GCN1, IDH3A, NOMO2, LBHD1, ZNF670, TEAD2, VAMP1, TIGIT, DCLRE1B, CFAP36, CHD5, DNMT3A, ZNF154, S100PBP, TALDO1, DENND1C, TNRC6C, KMT2C, CD48, FHAD1, FERMT2, PPP1R11, MAST1, PEX10, GAA,
CYYR1, DBF4B, MRFAP1, STC2, CAV2, POLE4, UBE2W, EIF4A1, C14orf119, ADAM8, GPR3, PGAP3, DPYSL2, PPP4R4, TAF2, SPATA18, SETBP1, CBFA2T2, SLC25A29, PPARG, USHBP1, GAPDH, ORC5, TOLLIP, PSMD9,
TSC1, CARD6, WDR45, ANKS3, ADRM1, VASH2, TTC1, SLC43A2, MYCBP2, SFRP5, ZCCHC4, DCBLD1, RASGRP2, ECE1, BMPR1B, CD86, SLC2A2, ATP6V1H, GPR19, VPS4B, PAGE5, CDC50A, EEF1D, ZNF112, ZNF25,
IGSF21, GOLGA4, RXYLT1, SGMS2, ZDHHC13, EDIL3, WNT10A, AHNAK2, PPP1R15A, RNF214, GNAL, ELL, HIF1AN, NOPCHAP1, NEFM, BSG, AP3D1, GRIK3, RHBDF1, MED28, ICAM3, SMIM18, ELOVL3, TRMT1, PGRMC2,
SOHLH2, IER5L, MTMR9, ZRSR2, LIAT1, TRMT10B, UCHL5, TP53BP1, MEIS3, NTAQ1, TPT1, ACTMAP, ZNF625-ZNF20, MRPS7, IDH1, ZAR1L, ITGB1BP1, BST2, HNRNPLL, HLA-DQA1, H2AC7, GFUS, MDGA2, FBXW8, RBM34,
KBTBD3, HEYL, PRPF38A, DKK2, STMN4, PDE6D, MRPS23, INO80C, MRPL34, UBXN8, F2RL3, UQCRQ, P3H1, TNFRSF10B, SCFD2, RAD21, MORF4L2, PLA2G3, TRAJ10, B3GAT1, PI4KA, EBP, ZNF425, HSD17B8, RACGAP1,
CCDC120, EXT1, PGP, FLNC, SIVA1, SLC60A1, SPHK1, CD34, CATSPERQ, C1orf94, ICE2, KPNA4, PRKDC, PUS1, BAZ1A, ANKRD26, TFR2, TMX2, PCDH9, INCENP, MRPL16, MFSD6, PNPLA3, UQCC4, JPH1,
GPATCH11, MOGAT2, FAM24B, MMAA, CEP152, JMJD1C, CCDC7, NCAM2, JADE3, COL24A1, CSGALNACT2, WDR46, MYBL1, IRX5, CHRDL1, SOX21, C16orf86, IGFBP7, OS9, TMEM44, AUH, PAOX, TMEM170A, EFCAB12, MAGI1,
CENPH, MPC1, H3-3A, TMSB15B, SEC61B, ERCC4, RCAN1, BMP8B, ATP1B2, RFX4, TBC1D7, ACTG1, SYCP2L, TESK2, OXGR1, CSTF1, ARF1, LIN37, HTR2C, FAM107A, ZSCAN10, IGHV3-23, PTGDR, MBNL1, EMC6,
ASDURF, DCTN4, C6orf52, BRI3BP, ZC3H7A, NREP, PTGES3, MYL6B, MTCH2, EGR4, LHFPL5, RPS9, GGACT, PPIG, DERL2, SLC1A6, RRP7A, POLR1H, GNL2, CD24, GCNT2, PDPN, ADAMTS15, NAMPT, RASD1,
PIR, ZNF311, TBL2, ABCC3, STX12, STX7, RGS2, COMTD1, CAPS, ZBTB12, RSPH3, RPL36, MGST2, BCL6B, TRAK2, SERPINE1, UBE2G1, SLC9A7, BACH2, SEC24C, LBR, DNAAF3, H2BC18, TK1, ADAMTS3,
MAPK1, EXOSC9, TUBGCP4, EHD3, SDC2, ADAMTS7, SLC39A10, TRIM22, CCDC198, VPS25, GARIN5A, PEX14, QSOX1, CPNE1, WFDC2, UNC13B, RAB11FIP2, HPS3, HIC1, FTCD, CTPS2, TNFAIP3, SCARB1, LRRC63, PHKG2,
PRKCH, ZNF774, GLIPR2, ZSCAN26, CYP2D6, HLA-F, LRP2, P2RX5, AANAT, PARN, FRRS1, E2F2, XPOT, NKIRAS2, PRR11, NDUFAF8, WWC3, LYSMD1, ZNF41, GRK5, LHB, WSCD1, SAAL1, POLR2H, PRKRA,
DCSTAMP, BMP2K, PELI3, ING1, PUS7L, CC2D2A, SGO2, NDUFB7, HOOK1, BDH2, TMEM63A, ZNF467, ANTXRL, XPC, ICAM2, GTF2H3, CMPK2, PLXNC1, GPN1, SOX10, CCNT1, DENND6A, IRF5, EARS2, RAB11A,
LRRCC1, FARP1, CEP57L1, NUDT6, CHST11, CFAP97, ZCCHC12, SUMF1, ZFHX3, PRUNE1, ATF7IP2, RAD21L1, KIF15, PI4K2B, ACVR1C, CARNMT1, SGO1, MNMIP1, TCF21, ESYT1, RNF216, TXNDC9, CASKIN2, SERINC5, NCBP2,
SCCPDH, PIAS1, ENTREP3, PPA2, DNAJC24, MYO16, CRTAC1, PRKCG, NRF1, GXYLT1, PTGER4, OSBPL11, AKAP8L, PSMG3, PRKAA2, MTR, INHA, LIN7A, FGF19, IQGAP2, LUC7L, TRIM9, MT1A, EFNA3, NUBP2,
OGFR, TAGAP, MOSPD3, SYT10, ZSCAN20, IGSF11, SYNM, CFAP57, BAG3, RSPO2, ALOX15, MRM2, ZNF514, IKZF5, METTL15, SLC35H1, RHBG, BDNF, EML1, ITIH2, ASMTL, REPS1, ANKRD27, NUPR1, MTRFR,
TTC32, DUSP13B, MMP24OS, NRDE2, LRRC4B, EXD3, C4orf36, FAM135B, JDP2, CHST7, SP6, HINT3, MAN2C1, DSCR4, SETDB2, SHCBP1, SLC7A10, TRIM61, GPR162, VEZF1, SUPT16H, ZW10, POLDIP2, PCNX3, DHDDS,
ZNF791, ANAPC1, FBXL3, BSDC1, ZNF574, PIGB, SRSF7, DRAM1, WASHC2A, CCDC112, PCBP2, BET1L, MORN4, UBAC2, FGF4, NOXO1, BEST1, CCDC169, SNCG, ACVR1, GAL3ST2, LRRK2, IP6K1, ZNF74, TNIK,
GK, EPN1, RPAP2, UQCRH, TRIM55, ZBTB41, H2AC6, ECH1, UTP18, RFC1, RBM20, APEH, LRP5L, C1orf216, SH2D7, ATG16L1, UQCC3, JMJD8, ZNF221, CCT4, EYA1, PRDX6, NCAN, KIF5A, USP19,
TMEM60, LETM2, HECTD1, EFCAB13, FUBP3, VENTX, DDX27, EIF1AY, ADM, RNF130, LDHD, IMPDH2, PFN1, SLC25A37, GPD1, PREB, TOB2, ACTR3B, TMEM231, TRIM6, LBH, HACD4, RB1CC1, THY1, EIF4E3,
HMCN2, DTX2, PSME3IP1, SPTBN1, TTLL11, CHTF18, GABRA2, TPRKB, BCR, PREX1, AATF, MARCHF1, BCAS3, GAL3ST3, PJA2, NEU3, ZNF582, ZC3H12A, CCT8, SLC39A9, FGD2, LMNTD2, KCNMB3, BORA, HGH1,
YJU2, HPSE, LCTL, GDPD2, CRLF2, TMEM217, MBTPS1, ZNF695, ZNF692, DRC4, ZNF875, RHOA, SNRPG, KCNK5, TIAL1, CYB5R5, KIF18A, SRC, LRP11, MAX, CDC20B, MAEL, RHBDL2, C19orf81, HBA1,
WTAP, GLDC, PRSS22, ANKRD24, OBSL1, ERO1A, HTD2, FABP1, ANGPTL4, HNRNPC, FBXO31, RAC2, PDK4, SLC30A2, UBR3, LTBP3, CNDP2, TIMM17B, MAPKAPK5, MACF1, GRM5, CIZ1, GYPA, FAM229A, SLC35B3,
RPL34, ARHGAP21, DAPK1, RBM19, PLEKHA4, VPS35, PRSS21, LRRC55, NKX3-1, UCP1, CAPN10, CCDC34, CCDC74A, ZCCHC14, HCFC2, RAB21, HOXB9, SERPING1, ARHGAP31, GRM8, PLEKHG4B, DHX15, PIN4, PSMC2, LGALS3BP,
FOXO1, HERC3, ARMC3, ZBTB42, BCO1, ATP5F1B, C22orf39, ARB2A, CATSPERD, ATP9B, ZNF283, ABCC5, MGAT5, SCAMP5, GM2A, WDFY2, FLT3LG, SRSF4, ZSCAN29, PPP2R3B, IFNAR2, ZFAND2A, POLE3, USP42, TRERF1,
TMEM150A, PZP, SLC1A3, LMX1B, TMEM123, INPP5B, FLVCR1, HSPA13, SGK2, PLCG2, HMGCS1, SP4, GPR180, DPP9, CC2D2B, MEAF6, TM6SF1, EMP1, PHLDA3, SCOC, ELK4, CHCT1, CRBN, NT5DC3, SMARCA4,
KLRG1, SLC1A4, GJA1, ZNF600, CBL, WNT2B, PSD2, RCAN3, NSD2, TSHZ1, FLII, ELP5, ZNF749, RAI14, NSMCE2, TUBB2A, MACROD2, EIF2AK3, HSP90AA1, GBX2, RBAK-RBAKDN, IL17RC, NOTCH1, EVC, SYT11,
RPL38, TNNT2, AUNIP, SESTD1, ACAA1, PRICKLE1, CTNNBL1, RAG2, EBNA1BP2, AFAP1L1, EPHB4, KIRREL3, EAPP, ZNF668, BNIP3, VPS52, RBM18, MTA3, MSL2, INMT-MINDY4, CRACDL, FOLH1, ZKSCAN3, CTDNEP1, RNF152,
NAA50, DDX23, TAL1, ENO4, GOLT1B, SGCE, ACTN3, SASH1, PDE4B, DPYD, IRAK1, RBM23, FIBCD1, SCYL1, ZNF615, CTXN2, ELAVL3, EIF4EBP1, PLPP4, SH3BP2, KCNIP4, ANKRD33, UBAP1, ARRDC4, CBR4,
DDX39B, COG5, ATP6V1G2-DDX39B, PI3, CCNH, CENPM, MPG, ZNF75A, URGCP, DECR1, NEU4, CARS2, SECISBP2L, PHOSPHO2, TANGO2, IL12B, CLIP4, APLP2, PTCD1, ATE1, TGFB1, AP1M1, PPIP5K2, ESRP2, KDM4D,
MEI1, RNF207, CD40, GTPBP1, TMEM273, ITPRID2, SLC45A4, RWDD4, KIF5C, SCIN, ENDOV, CRELD2, GCDH, EML4, PDE3B, PHF3, CD72, OVOL2, PCMTD2, SNRPB2, ZNF383, ELF1, L3HYPDH, PIANP, ADRA2A,
INTS6, SBDS, TBC1D5, NLGN4Y, RPS20, SLF2, EXOSC2, SIK2, ETNK2, MICB, FAM241B, POLL, HPR, TAF6, NFE2, POU3F1, VGF, RAB3IL1, HIGD2B, LRRC47, ANKH, KCNJ11, MARS2, URM1, AMOTL1,
MAP1B, DIMT1, C2orf42, RNASEL, RFX2, TMEM268, RDH11, CXCL2, AZIN1, CLIP1, ATP6AP1, BRIP1, POFUT2, GCKR, PAXX, CDK5R1, CDKL1, OTX1, CACNA2D3, CXCL1, ATP1B1, POLR3C, C1QTNF6, CYTIP, CLCC1,
PSPC1, SHC3, KLHL18, ZNF296, DYNC1H1, C1GALT1, SCRN1, ZNF426, PDK1, PRKCA, PAIP2, BIRC5, SLC16A13, HSD11B1, CYP2U1, MRPS2, MRPL40, CCL15-CCL14, ITFG2, TES, MAFK, RBM26, EMD, MYEF2, TLR7,
TF, KNL1, WRAP53, ZNF510, SLC22A31, ABRACL, PPEF1, MRPS6, NAA60, HSPBP1, ZNG1C, AMOTL2, BTBD16, MAB21L1, FADS2, TRAJ48, ZNF888, PPARGC1A, LMNTD1, SRSF8, COQ7, UGT2B15, ARSL, PECAM1, CAMKK2,
UGT2B4, TFPI2, NUDT5, LBX1, TMEM100, PCDHB9, PPIL1, ALG8, TLCD4-RWDD3, TOE1, MYOCD, BTBD7, LMO3, CERS4, ATG5, TMEM64, MRPS17, CASP4, GRAMD2A, LY86, PLSCR3, HPRT1, PDHB, ARID4B, PYCR3,
SCN9A, TRAPPC13, SHLD2, LRRC8A, ZNF501, TUBA1B, ZNF584, PIP5K1C, MEGF11, TSEN54, CREB3, FKBP1A, ZNF598, BRF2, KYAT3, IPPK, A3GALT2, PREPL, SLC25A23, EIF3B, RSBN1, SCARA3, ZNF211, ZNF785, IFITM1,
TMSB15A, CLUL1, HABP4, PDGFB, GTF3C3, TRIM4, LIX1L, MEMO1, PARD6G, HPS4, ZNF268, WDR12, NACA, SMPD1, NPEPPS, RNF181, RDH5, CCDC87, PICK1, ACCS, USF1, POC1B-GALNT4, P2RY2, ZNF236, POLR2C,
FCHO1, SSR4, PMS2, EEIG1, ASTN2, PLGRKT, BCAM, AZGP1, C15orf62, GIT2, SHLD1, ANGPTL3, RECK, GALC, MNT, SCPEP1, MEIOB, USF3, RPS6, TMEM161A, C6orf89, MEX3D, CD3G, OSBPL8, TSR3,
H2BC5, FAM43B, SRPX2, NAGK, BIRC3, QSER1, IDH3G, SCG5, CNPY3, ST7L, PTRHD1, RASGRF2, TMOD2, KDM1A, CACNB1, MYO15B, ZCCHC7, GPR158, RNF144B, CRADD, EDA, PEX13, KRTAP13-3, MAP2K1, IGHJ5,
IFT38, TGFBRAP1, MINK1, TRMT2B, BTBD6, CIMAP3, LRP1, PPP2R2B, TAX1BP1, LATS2, ST6GALNAC2, MAGEB2, LAMA3, KCNF1, HAUS2, UCKL1, B2M, ERN1, B4GALT5, CEP126, INTS12, REV3L, PPP2R5A, HAS1, FOXC1,
ADTRP, BRD7, CBX5, FGF9, GABARAPL2, CCDC186, SVBP, PLEKHN1, NDUFAF1, MED18, HEPACAM, NDUFB4, LAS1L, LCN10, GMCL1, NIT2, WRN, ANO2, LLGL2, ACSS1, PCNX1, MPND, WDSUB1, KIF13B, UNG,
ASB1, PRKX, CALR3, KCNIP1, PARP16, TASL, CCDC127, TBC1D13, HS2ST1, ZGPAT, OSBPL7, GINS1, LRP12, NLRP12, KCMF1, PROS1, TRAM1, PIGU, MEIOC, KIF1B, FDX1, CCN5, NSMCE3, SURF2, ALDH3A1
